GO term: sphingolipid C4-monooxygenase activity
Species: Homo sapiens
Database: Gene Ontology annotations
Description: Catalysis of the reaction: a dihydroceramide + 2 Fe(II)-[cytochrome b5] + 2 H+ + O2 = a phytoceramide + 2 Fe(III)-[cytochrome b5] + H2O.
Identifier: GO:0102772
Parent terms: is a oxidoreductase activity, acting on paired donors, with incorporation or reduction of molecular oxygen, another compound as one donor, and incorporation of one atom of oxygen
Aspect: molecular function
Evidence codes: EXP inferred from experiment; IEA electronic annotation; TAS traceable author statement

Genes annotated directly (1):
- DEGS2 (delta 4-desaturase, sphingolipid 2): enables, EXP PMID:15063729; TAS; IEA
